Curated gene-disease associations, DisGeNET
Organism: Homo sapiens
Each line gives the genes, then the name.

SBF2 -> Charcot-Marie-Tooth disease, Type 4B2
EGR2 -> Charcot-Marie-Tooth disease, Type 4E
GJB1 -> Charcot-Marie-Tooth disease, X-linked, 1
LRSAM1 -> Charcot-Marie-Tooth disease, axonal, Type 2G
NEFL -> Charcot-Marie-Tooth disease, demyelinating, Type 1F
LYST -> Chediak-Higashi Syndrome
SH3BP2 -> Cherubism
CRH -> Chest Pain
ERF, FUZ -> Chiari malformation type II
TREX1, STING1, SAMHD1 -> Chilblain lupus 1
DRD4, MECP2, MRTFB -> Child Development Disorders, Pervasive
CEBPA -> Childhood Acute Myeloid Leukemia
KCNT1 -> Childhood Benign Occipital Epilepsy
BRAF -> Childhood Brain Stem Glioma
CTNNB1, MET -> Childhood Hepatocellular Carcinoma
NF1 -> Childhood Malignant Peripheral Nerve Sheath Tumor
SLC52A3 -> Childhood Progressive Bulbar Palsy
DRD4, SLC6A3 -> Childhood Tic Disorders
ALPL -> Childhood hypophosphatasia (disorder)
GLRX5 -> Childhood-onset spasticity with hyperglycinemia
ALMS1 -> Childhood-onset truncal obesity
IFNA2, IFNG -> Chills
IFNG, TNF -> Chlamydia Infections
ALDH2 -> Chloasma
FOXE1, PTDSS1 -> Choanal Atresia
PLAT, PTGFR, TFPI -> Choking
ABCB4 -> Cholecystolithiasis
ASPG -> Choledocholithiasis
ABCB4, ASPG -> Cholelithiasis
ABCB11 -> Cholestasis, Progressive Familial Intrahepatic, 2
ATP8B1, ABCB4, ABCB11 -> Cholestasis, benign recurrent intrahepatic 1
ABCB11 -> Cholestasis, benign recurrent intrahepatic 2
ABCB4 -> Cholestasis, progressive familial intrahepatic 3
TJP2, HSD3B7 -> Cholestasis, progressive familial intrahepatic 4
PLAT, PLAU -> Cholesterol Embolism
LIPA -> Cholesterol Ester Storage Disease
CETP, APOC3 -> Cholesteryl Ester Transfer Protein Deficiency
H3-3B -> Chondroblastoma
EBP, ARSL -> Chondrodysplasia Punctata
PEX7, GNPAT, AGPS -> Chondrodysplasia Punctata, Rhizomelic
